Organism: Mus musculus
Source: miEAA, miRTarBase mature

microRNAs (9):
mmu-miR-190a-5p, mmu-miR-190b-5p, mmu-miR-26a-5p, mmu-miR-30e-5p, mmu-miR-425-5p, mmu-miR-448-5p, mmu-miR-5116, mmu-miR-654-3p, mmu-miR-692

microRNA set: Tnrc6c
